SNORA5A (Homo sapiens): relations recorded in curated interaction databases

SNORA5A interacts with NXF1 (BioGRID) [PMID 22658674]; SHMT2 (BioGRID) [PMID 22658674]; SIRT7 (BioGRID) [PMID 26867678]; UBR5 (BioGRID) [PMID 31365120].